# box C/D snoRNP assembly (GO:0000492)

Organism: Mus musculus
Source: miEAA, GO Annotations indirect mature

microRNAs (2):
- mmu-miR-3961
- mmu-miR-546
